SKIDA1 (Homo sapiens): relations recorded in MSigDB transcription factor motif sets

SKIDA1 has its expression controlled by ALX1; ATF4; BACH1; CDX2; CEBPA; CEBPB; CEBPG; E4F1; FOXA1; FOXA2; FOXC1; FOXD1; FOXF2; FOXJ2; FOXN1; FOXO1; FOXO4; GATA1; GATA6; GFI1; HNF1A; IL10; IRF1; IRF8; JUN.
SKIDA1 has its expression controlled by LEF1; LMO2; MAF; MAZ; MEIS1; MYB; MYOD1; NF1; NFE2L1; NFIL3; NR3C1; PAX3; PAX4; PAX5; PBX1; PITX2; POU2F1; POU3F1; POU3F2; REPIN1; RUNX2; SMAD1; SOX5; SOX9; SPZ1.
SKIDA1 has its expression controlled by SREBF1; SRY; STAT5A; TBP; TCF3; TEAD1; TEF; TFAP4; TFDP1; TGIF1; TRAF4; UBP1; VDR; VSX1; XBP1; ZEB1.